Relations of Homo sapiens POLR2A in curated interaction databases, through Pathway Commons (part 2 of 2)

POLR2A interacts with NAA35 (BIND) [PMID 15899964]; NAA40 (BioGRID) [PMID 33916271]; NABP1 (IntAct/BioGRID) [PMID 26496610]; NCAM1 (BIND) [PMID 15565158, 15808510, 15829968, 15899964]; NCAM2 (BIND) [PMID 15899964, 16009131]; NCBP2 (BioGRID) [PMID 29395067]; NCL (BioGRID/HPRD) [PMID 10983978, 35831314]; NDC80 (BIND) [PMID 15899964]; NDUFA3 (BIND) [PMID 15899964]; NDUFB6 (BIND) [PMID 15899964]; NEDD4 (BioGRID/HPRD) [PMID 10490634, 16055720, 17996703]; NEK1 (BIND) [PMID 15494311]; NELFA (IntAct/DIP/BioGRID/HPRD) [PMID 11112772, 12612062, 18562274, 26496610]; NELFB (DIP/BioGRID) [PMID 11940650, 18562274]; NELFCD (DIP) [PMID 18562274]; NELFE (DIP/BioGRID/HPRD) [PMID 11112772, 12612062, 18562274]; NEO1 (BIND) [PMID 15899964]; NEURL4 (IntAct/BioGRID) [PMID 22261722, 29426014]; NF1 (BioGRID) [PMID 15999204]; NFIL3 (BIND) [PMID 15899964]; NFKB1 (BioGRID) [PMID 16319923]; NFKBIA (IntAct/BioGRID) [PMID 26186194, 28514442, 32912968, 33961781]; NFS1 (BIND) [PMID 15899964]; NONO (HPRD) [PMID 12358429]; NOP56 (BIND) [PMID 15899964].
POLR2A interacts with NPM1 (BIND) [PMID 15899964]; NPRL3 (BIND) [PMID 15899964]; NPY (BIND) [PMID 15899964]; NR0B2 (BioGRID) [PMID 12198243]; NR2F6 (BIND) [PMID 15899964]; NR5A2 (BIND) [PMID 15899964]; NRIP1 (BIND) [PMID 15899964, 16009131]; NSD1 (BioGRID) [PMID 25193115]; NSMF (BioGRID) [PMID 10199401]; NTRK1 (BioGRID) [PMID 25921289]; NUDT21 (BioGRID/HPRD) [PMID 16055720, 31980388, 35831314]; NUP98 (BIND) [PMID 15565158, 15808510, 15829968, 15899964]; NUPR1 (BIND) [PMID 15899964]; NXF1 (BioGRID) [PMID 22658674]; OAZ1 (BIND) [PMID 15899964]; OBSL1 (BioGRID) [PMID 24711643]; OCA2 (BIND) [PMID 15899964]; OSGEPL1 (BIND) [PMID 15899964]; OSTM1 (BIND) [PMID 15899964]; OTUD5 (BioGRID) [PMID 30508113]; P4HA2 (BIND) [PMID 15899964]; PAF1 (IntAct/DIP/BioGRID) [PMID 15923622, 16024656, 16491129, 20178742, 24360965, 24837678 and 1 more]; PAPPA (BIND) [PMID 15899964]; PARP1 (BIND/BioGRID/HPRD) [PMID 15640154, 15899964, 35831314]; PAXBP1 (BIND) [PMID 15899964, 16009131].
POLR2A interacts with PBK (BIND) [PMID 15808510, 15899964]; PC (BIND) [PMID 15565158, 15808510, 15829968, 15899964]; PCBP1 (BIND) [PMID 15899964]; PCCA (BIND) [PMID 15899964]; PCDHGA7 (BIND) [PMID 15899964]; PCF11 (BioGRID) [PMID 31980388]; PCIF1 (IntAct/BioGRID/HPRD) [PMID 12565871, 26496610]; PCLO (BIND) [PMID 15899964]; PCNA (DIP/BioGRID) [PMID 18562274, 21880767, 32398829, 32900933]; PDE10A (BIND) [PMID 15899964]; PDGFC (BIND) [PMID 15494311]; PDLIM4 (BIND) [PMID 15899964]; PDPK1 (IntAct/BioGRID) [PMID 31980649]; PDRG1 (BioGRID) [PMID 24981860]; PEG10 (BIND) [PMID 15899964]; PENK (BIND) [PMID 15808510, 15899964]; PEX19 (BIND) [PMID 15899964]; PFDN2 (BioGRID) [PMID 24981860]; PGAP6 (BIND) [PMID 15899964]; PHB1 (BioGRID) [PMID 27025967]; PHF8 (BioGRID) [PMID 20421419]; PHLPP1 (BioGRID) [PMID 33397691]; PHRF1 (BioGRID) [PMID 32460013, 32730336]; PI4KB (BIND) [PMID 15899964]; PIH1D1 (IntAct/BioGRID) [PMID 24656813, 24981860, 26186194, 28514442, 28515276, 33961781 and 1 more].
POLR2A interacts with PIN1 (BIND/IntAct/BioGRID/HPRD) [PMID 10393805, 15899964, 26748711]; PINK1 (BIND) [PMID 15899964]; PIP5K1A (BIND) [PMID 15899964]; PIP5K1B (BIND) [PMID 15899964]; PISD (BIND) [PMID 15899964, 16009131]; PKD1 (BIND) [PMID 15899964]; PKD1L1 (BIND) [PMID 15899964]; PKD2 (BIND) [PMID 15494311]; PKHD1L1 (IntAct/BioGRID) [PMID 24981860]; PLAA (BIND) [PMID 15899964]; PLCB1 (BIND) [PMID 15899964]; PLEKHA4 (BioGRID) [PMID 31091453]; PLEKHB1 (BIND) [PMID 15565158, 15808510, 15829968, 15899964]; PLPP3 (BIND) [PMID 15899964]; PMAIP1 (BIND) [PMID 15899964]; PMS2 (BIND) [PMID 15899964]; PNKP (BIND/BioGRID) [PMID 15899964, 30994454]; POGZ (BIND) [PMID 15899964]; POLA1 (BIND) [PMID 15899964]; POLR1A (BioGRID) [PMID 24981860]; POLR1B (BioGRID) [PMID 24981860]; POLR1C (BioGRID) [PMID 24981860]; POLR1D (BioGRID) [PMID 24981860]; POLR1E (BioGRID) [PMID 24981860]; POLR1G (BioGRID/HPRD) [PMID 11683387, 24981860].
POLR2A interacts with POLR1H (BioGRID) [PMID 24981860]; POLR2B (IntAct/DIP/BioGRID/HPRD) [PMID 10725406, 16055720, 18562274, 19240132, 22939629, 24981860 and 6 more]; POLR2C (BIND/IntAct/DIP/BioGRID/HPRD) [PMID 9201987, 10725406, 16055720, 18562274, 19240132, 22939629 and 7 more]; POLR2D (BIND/IntAct/DIP/BioGRID/HPRD) [PMID 10567706, 10725406, 18562274, 22939629, 24981860, 26344197 and 6 more]; POLR2E (BIND/IntAct/DIP/BioGRID/HPRD) [PMID 9201987, 10725406, 16055720, 18562274, 19240132, 22939629 and 8 more]; POLR2F (IntAct/DIP/BioGRID/HPRD) [PMID 9201987, 10725406, 19240132, 24981860, 26344197, 26496610 and 4 more]; POLR2G (BIND/IntAct/DIP/BioGRID/HPRD) [PMID 9201987, 10725406, 18562274, 19240132, 24981860, 26186194 and 8 more]; POLR2H (BIND/IntAct/DIP/BioGRID/HPRD) [PMID 9201987, 10567706, 10725406, 17283126, 18562274, 19240132 and 7 more]; POLR2I (IntAct/DIP/BioGRID/HPRD) [PMID 10725406, 18562274, 19240132, 22939629, 24981860, 26344197 and 3 more]; POLR2J (IntAct/DIP/BioGRID/HPRD) [PMID 10725406, 15282305, 18562274, 19240132, 24981860, 26344197 and 4 more]; POLR2K (IntAct/DIP/BioGRID/HPRD) [PMID 9201987, 10725406, 24981860, 26344197, 27193682, 33707221 and 2 more]; POLR2L (BIND/IntAct/DIP/BioGRID/HPRD) [PMID 9201987, 10725406, 24981860, 26344197, 27193682, 33707221 and 1 more]; POLR2M (IntAct/BioGRID/HPRD) [PMID 16055720, 24981860, 26186194, 28514442, 33961781]; POLR3A (BioGRID/HPRD) [PMID 16055720, 24981860, 26344197]; POLR3B (BioGRID) [PMID 24981860, 26344197]; POLR3D (BioGRID) [PMID 24981860]; POLR3E (BioGRID) [PMID 24981860]; POLR3H (BioGRID) [PMID 24981860]; POLR3K (BIND) [PMID 15899964]; POPDC2 (BIND) [PMID 15546612]; POT1 (BIND) [PMID 15899964]; POU4F3 (BIND) [PMID 15899964]; PPARA (BIND) [PMID 15899964, 16009131]; PPARGC1A (HPRD) [PMID 10983978]; PPIA (BIND) [PMID 15899964].
POLR2A interacts with PPIG (HPRD) [PMID 9153302]; PPP1CA (BioGRID) [PMID 12052871]; PPP1CC (BIND/BioGRID) [PMID 12036313, 30344098]; PPP2CA (BioGRID) [PMID 34004147, 35271311]; PPP4R1 (BioGRID) [PMID 22863883]; PPP4R3A (BioGRID) [PMID 22939629, 26344197]; PQBP1 (BioGRID/HPRD) [PMID 12062018]; PRC1 (BioGRID) [PMID 31586073]; PRCP (BIND) [PMID 15565158, 15808510, 15829968, 15899964]; PRDX4 (BIND) [PMID 15899964]; PRICKLE4 (BIND) [PMID 15899964]; PRKDC (HPRD) [PMID 15640154]; PRKN (BioGRID) [PMID 35256949]; PRMT5 (IntAct/DIP/BioGRID) [PMID 18562274, 26700805]; PRPF19 (BioGRID) [PMID 21536736, 35831314]; PRPF8 (HPRD) [PMID 16055720]; PRR20C (BIND) [PMID 15899964]; PRR20E (BIND) [PMID 15899964]; PRSS8 (BIND) [PMID 15899964]; PSCA (BIND) [PMID 15808510, 15899964]; PSEN2 (BIND) [PMID 15899964]; PSMA4 (BIND) [PMID 15899964]; PSMA5 (BioGRID) [PMID 26344197]; PSMA6 (BioGRID) [PMID 26344197]; PSMB4 (BIND) [PMID 15899964].
POLR2A interacts with PSMB9 (BioGRID) [PMID 16957778]; PSMC4 (BIND) [PMID 15899964]; PSMD4 (BIND) [PMID 15899964]; PSMD5 (BIND) [PMID 15899964]; PSMG1 (BIND) [PMID 15899964, 16009131]; PSMG2 (BIND) [PMID 15899964]; PTBP3 (IntAct) [PMID 22575643]; PTEN (BioGRID) [PMID 31685992]; PTGES3 (BioGRID) [PMID 35271311]; PTGS2 (BIND) [PMID 15899964]; PTK6 (BioGRID) [PMID 23928995]; PTPA (BIND) [PMID 15899964]; PTPN1 (BIND) [PMID 15899964]; PTPN13 (BIND) [PMID 15494311]; PTPN4 (BIND) [PMID 15899964]; PTPN6 (BioGRID) [PMID 35938192]; PTPRD (BIND) [PMID 15899964]; PTPRG (BIND) [PMID 15546612]; PVT1 (BIND) [PMID 15808510, 15899964]; PXK (BIND) [PMID 15546612]; PYGM (BIND) [PMID 15565158, 15808510, 15829968, 15899964]; PYHIN1 (BioGRID) [PMID 28077445]; QKI (BioGRID) [PMID 20133760]; QPCTL (BIND) [PMID 15899964]; RAD50 (BIND) [PMID 15899964].
POLR2A interacts with RAD51 (DIP) [PMID 18562274]; RAD52 (BioGRID) [PMID 12372413]; RAD54L (BIND) [PMID 15899964]; RALBP1 (BioGRID) [PMID 22939629]; RAP2C (BIND) [PMID 15899964]; RAPGEF2 (HPRD) [PMID 16055720]; RARB (BIND) [PMID 15546612]; RASGRP2 (BIND) [PMID 15565158, 15808510, 15829968, 15899964]; RBL1 (BIND) [PMID 15565158, 15808510, 15829968, 15899964]; RBM39 (BIND/BioGRID) [PMID 15899964, 28302793]; RBMS3 (BIND) [PMID 15546612]; RBSN (BIND) [PMID 15546612]; RBX1 (BioGRID) [PMID 30349055, 32355176, 35831314]; RECQL4 (BioGRID) [PMID 29229926]; RECQL5 (IntAct/DIP/BioGRID) [PMID 18562274, 19270065, 20705653, 21402780, 23748380, 24981860 and 2 more]; RELA (BIND/BioGRID) [PMID 15565158, 15808510, 15829968, 15899964, 23994473]; RFC1 (BIND) [PMID 15494311]; RFX5 (BIND) [PMID 15899964]; RFXAP (BIND) [PMID 15899964]; RGS4 (BIND) [PMID 15899964]; RHBDF1 (BIND) [PMID 15899964]; RHOBTB3 (BIND) [PMID 15899964]; RIC1 (BIND) [PMID 15899964]; RIGI (BioGRID) [PMID 32513696]; RIOK1 (BIND) [PMID 15899964].
POLR2A interacts with RIOK3 (BIND) [PMID 15899964]; RIT2 (BIND) [PMID 15899964]; RMC1 (IntAct/BioGRID) [PMID 33144569]; RNF123 (BioGRID) [PMID 29676528]; RNGTT (BIND/IntAct/BioGRID/HPRD) [PMID 9705270, 15899964, 27880917, 29395067]; RNMT (HPRD) [PMID 9705270]; RPA1 (BioGRID) [PMID 16916636]; RPAP2 (IntAct/DIP/BioGRID/HPRD) [PMID 16055720, 17643375, 24981860, 24997600, 35271311]; RPAP3 (BioGRID/HPRD) [PMID 16055720, 17643375, 24981860, 28561026]; RPL10 (BIND) [PMID 15899964]; RPL23A (BIND) [PMID 15546612]; RPL38 (BioGRID) [PMID 35831314]; RPL39 (BIND) [PMID 15899964]; RPRD1A (IntAct/DIP/BioGRID) [PMID 24981860, 24997600]; RPRD1B (IntAct/DIP/BioGRID) [PMID 22264791, 24981860, 24997600, 26186194, 28514442, 33961781]; RPRD2 (BioGRID) [PMID 24981860]; RPRM (BIND) [PMID 15899964]; RPS20 (BioGRID) [PMID 22939629]; RPS3A (HPRD) [PMID 16055720]; RPS9 (BIND) [PMID 15899964]; RRM1 (BIND) [PMID 15565158, 15808510, 15829968, 15899964]; RRM2B (BIND) [PMID 15808510, 15899964]; RTEL1 (BioGRID) [PMID 32398829]; RTF1 (IntAct) [PMID 16024656]; RTRAF (IntAct) [PMID 16950395].
POLR2A interacts with RUVBL2 (BioGRID) [PMID 22939629, 28561026, 35271311]; RXRA (BioGRID) [PMID 15863722]; S100A4 (BIND) [PMID 15899964]; SAFB (HPRD) [PMID 9671816]; SAMD13 (BIND) [PMID 15899964]; SARS2 (BIND) [PMID 15899964]; SCAF1 (BioGRID) [PMID 24981860]; SCAF4 (BioGRID) [PMID 24981860]; SCAI (BioGRID) [PMID 28700933]; SCARA5 (BIND) [PMID 15808510, 15899964]; SCHIP1 (BIND) [PMID 15546612]; SCIN (BIND) [PMID 15899964]; SEC63 (BIND) [PMID 15899964]; SELENBP1 (BIND) [PMID 15899964]; SEM1 (BioGRID) [PMID 35271311]; SERF2 (BIND) [PMID 15899964]; SERPINB5 (BIND) [PMID 15899964]; SERPINB8 (BIND) [PMID 15899964]; SERPINE1 (BIND) [PMID 15899964]; SETD1A (BioGRID) [PMID 17998332]; SETD1B (BioGRID) [PMID 17998332]; SETD2 (BioGRID) [PMID 16118227, 24462114]; SETX (IntAct/DIP/BioGRID) [PMID 26700805]; SF1 (BIND) [PMID 15565158, 15808510, 15829968, 15899964]; SFI1 (BIND) [PMID 15899964, 16009131].
POLR2A interacts with SGK1 (BIND/IntAct) [PMID 15899964, 27451907]; SH2D3C (IntAct/BioGRID) [PMID 31980649]; SHC1 (BIND) [PMID 15899964]; SHQ1 (BIND) [PMID 15546612]; SIGLEC12 (BIND) [PMID 15899964]; SIRT6 (BioGRID) [PMID 34244565]; SIRT7 (BioGRID) [PMID 22586326]; SKP2 (BioGRID) [PMID 30349055]; SLC10A3 (BIND) [PMID 15899964]; SLC1A2 (BIND) [PMID 15565158, 15808510, 15829968, 15899964]; SLC22A4 (BIND) [PMID 15899964]; SLC22A5 (BIND) [PMID 15899964]; SLC2A5 (BIND) [PMID 15899964]; SLC35F6 (BIND) [PMID 15899964]; SLC37A1 (BIND) [PMID 15899964, 16009131]; SLC3A2 (BIND) [PMID 15565158, 15808510, 15829968, 15899964]; SLC6A5 (BIND) [PMID 15565158, 15808510, 15829968, 15899964]; SLCO4A1 (BIND) [PMID 15899964]; SLX4 (BioGRID) [PMID 32398829]; SMARCA2 (BioGRID/HPRD) [PMID 8895581, 9710619, 11238380, 16341228, 35831314]; SMARCA4 (BioGRID/HPRD) [PMID 8895581, 9128241, 9845365, 11238380, 12154023, 15999204 and 2 more]; SMARCB1 (BioGRID/HPRD) [PMID 8895581, 9710619, 11238380, 35831314]; SMARCC1 (BioGRID/HPRD) [PMID 9710619, 16055720, 35831314]; SMARCC2 (BioGRID/HPRD) [PMID 9710619, 35831314]; SMARCD1 (HPRD) [PMID 9710619].
POLR2A interacts with SMC1A (BioGRID) [PMID 21880767]; SMC3 (BioGRID) [PMID 21880767]; SMN1 (IntAct/DIP/BioGRID/HPRD) [PMID 11149922, 26700805]; SMN2 (IntAct/DIP/BioGRID/HPRD) [PMID 11149922, 26700805]; SMURF1 (BioGRID) [PMID 17996703]; SMYD3 (BioGRID) [PMID 15235609]; SNAP29 (BIND) [PMID 15899964, 16009131]; SNAR-B2 (BioGRID) [PMID 23416138]; SNCA (BioGRID) [PMID 36634849]; SND1 (BioGRID/HPRD) [PMID 12234934]; SNF8 (IntAct) [PMID 19819239]; SNIP1 (BioGRID) [PMID 30404004]; SNRNP70 (BioGRID) [PMID 29884807]; SNRPA (BIND/BioGRID) [PMID 15899964, 29884807, 35271311]; SNRPB (BioGRID) [PMID 29884807, 35271311, 35831314]; SNRPC (BioGRID) [PMID 29884807, 35271311]; SNRPD1 (BioGRID) [PMID 29884807]; SNRPD2 (BIND/BioGRID) [PMID 15899964, 29884807]; SNRPD3 (BioGRID) [PMID 29884807]; SNRPF (BioGRID) [PMID 35271311]; SNU13 (BioGRID) [PMID 35271311]; SNW1 (IntAct) [PMID 20467437]; SNX1 (BIND) [PMID 15899964]; SNX27 (BIND) [PMID 15899964]; SNX3 (BIND) [PMID 15899964].
POLR2A interacts with SOCS2 (BioGRID) [PMID 28883622]; SOCS6 (BioGRID) [PMID 28883622]; SOD1 (BIND) [PMID 15899964, 16009131]; SP110 (BIND) [PMID 15899964]; SPAG4 (BIND) [PMID 15899964]; SPATA13 (BIND) [PMID 15899964]; SPEG (BIND) [PMID 15899964]; SPI1 (BIND) [PMID 15565158, 15808510, 15829968, 15899964]; SPRR1A (BIND) [PMID 15899964]; SPTBN4 (BIND) [PMID 15899964]; SRC (BIND/BioGRID) [PMID 15899964, 16957778]; SREBF1 (BioGRID) [PMID 29033323]; SRP9 (BioGRID) [PMID 35271311]; SRPK2 (IntAct/BioGRID) [PMID 32707033]; SRRT (BioGRID) [PMID 26344197]; SRSF2 (BioGRID) [PMID 26344197]; SRSF7 (HPRD) [PMID 16055720]; SSR3 (BIND) [PMID 15546612]; SSRP1 (IntAct/BioGRID) [PMID 19214185, 35271311]; SSU72 (BioGRID) [PMID 20861839]; ST7 (BIND) [PMID 15899964]; STAG2 (BIND) [PMID 15899964]; STAR (BIND) [PMID 15808510, 15899964]; STEAP2 (BIND) [PMID 15899964]; STIP1 (BioGRID) [PMID 33239621].
POLR2A interacts with STK11IP (BIND) [PMID 15899964]; STN1 (BioGRID) [PMID 20133760]; STYXL1 (BIND) [PMID 15899964]; SUB1 (BioGRID) [PMID 10024883]; SUMO2 (BioGRID) [PMID 32786267]; SUPT16H (BioGRID) [PMID 35831314]; SUPT4H1 (BioGRID) [PMID 26344197]; SUPT5H (IntAct/DIP/BioGRID/HPRD) [PMID 9450929, 10075709, 10454543, 11112772, 11940650, 18197258 and 10 more]; SUPT6H (DIP/BioGRID) [PMID 17234882, 18562274, 19141475, 24462114, 35831314]; SUSD2 (BIND) [PMID 15899964, 16009131]; SYDE1 (IntAct/BioGRID) [PMID 28514442, 33961781]; SYK (BIND) [PMID 15899964]; SYNJ1 (BIND) [PMID 15899964, 16009131]; SYT8 (BIND) [PMID 15565158, 15808510, 15829968, 15899964]; SYTL5 (BIND) [PMID 15899964]; TADA2A (BioGRID) [PMID 20508642]; TADA3 (BIND) [PMID 15546612]; TAF1 (HPRD) [PMID 9765293]; TAF10 (BioGRID/HPRD) [PMID 15099517]; TAF11 (BioGRID) [PMID 9159119, 15502823]; TAF15 (BioGRID) [PMID 8890175]; TAF4 (BioGRID) [PMID 30994454]; TAF7 (BIND) [PMID 15899964]; TBC1D1 (BIND) [PMID 15494311]; TBC1D17 (BIND) [PMID 15899964].
POLR2A interacts with TBL1X (BIND) [PMID 15899964]; TBP (IntAct/DIP/BioGRID) [PMID 9002523, 9159119, 9311784, 20562857, 27193682, 33707221 and 1 more]; TBXA2R (BIND) [PMID 15899964]; TBXAS1 (BIND) [PMID 15899964]; TCEA1 (IntAct/DIP/BioGRID/HPRD) [PMID 9305922, 9765293, 12914699, 16916636, 17643375, 18562274 and 5 more]; TCERG1 (BioGRID) [PMID 10908677, 17218272]; TCF12 (BIND) [PMID 15899964]; TCF7 (BIND) [PMID 15899964]; TCN1 (BIND) [PMID 15565158, 15808510, 15829968, 15899964]; TCTN3 (IntAct/BioGRID) [PMID 26638075]; TDRD3 (IntAct/DIP/BioGRID) [PMID 23066109, 26700805]; TELO2 (BIND) [PMID 15899964]; TES (BIND) [PMID 15899964]; TFEB (BIND) [PMID 15899964]; TFF1 (BIND) [PMID 15899964, 16009131]; TFPT (BIND) [PMID 15899964]; TGFB1 (BIND/BioGRID) [PMID 15899964, 27684187]; TGFBR2 (BIND) [PMID 15546612]; TGM3 (BIND) [PMID 15899964]; THAP3 (IntAct) [PMID 32814053]; THOC2 (BIND) [PMID 15899964]; THRAP3 (HPRD) [PMID 16055720]; TIMP1 (BIND) [PMID 15899964]; TIMP3 (BIND) [PMID 15899964, 16009131]; TKTL1 (BIND) [PMID 15899964].
POLR2A interacts with TM2D3 (BIND) [PMID 15899964]; TM4SF4 (BIND) [PMID 15546612]; TMEFF1 (BIND) [PMID 15899964]; TMEM187 (BIND) [PMID 15899964]; TMEM41B (BIND) [PMID 15565158, 15808510, 15829968, 15899964]; TMEM50B (BIND) [PMID 15899964, 16009131]; TNC (BIND) [PMID 15899964]; TNF (BIND) [PMID 15899964]; TNFAIP3 (BIND) [PMID 15899964]; TNFRSF10B (BIND) [PMID 15808510, 15899964]; TNFSF18 (BIND) [PMID 15899964]; TNIP2 (BioGRID) [PMID 27609421]; TNRC6A (BIND) [PMID 15899964]; TNS1 (BIND) [PMID 15899964]; TOM1 (BIND) [PMID 15899964, 16009131]; TOP1 (BioGRID/HPRD) [PMID 15640154, 35271311]; TOP3B (BioGRID) [PMID 35748872]; TOPBP1 (BIND) [PMID 15546612]; TOPORS (BIND) [PMID 15899964]; TP53 (BioGRID) [PMID 21829606]; TP53BP1 (BIND) [PMID 15899964]; TP53BP2 (BIND) [PMID 15899964]; TP53I3 (BIND) [PMID 15899964]; TP53INP1 (BIND) [PMID 15808510, 15899964]; TRAF5 (BIND) [PMID 15899964].
POLR2A interacts with TRAK1 (HPRD) [PMID 12435728]; TRAM2 (HPRD) [PMID 14612417]; TRERF1 (BIND) [PMID 15899964]; TREX1 (BIND) [PMID 15546612]; TRIM13 (BIND) [PMID 15899964]; TRIM28 (BioGRID) [PMID 29955894, 32402252, 32900933]; TRIM5 (BIND) [PMID 15565158, 15808510, 15829968, 15899964]; TRIM55 (BIND) [PMID 15808510, 15899964]; TRIM58 (BIND) [PMID 15899964]; TRIM6 (BIND) [PMID 15565158, 15808510, 15829968, 15899964]; TRIM67 (BioGRID) [PMID 36215168]; TRIP4 (BioGRID) [PMID 20133760, 27684187]; TRMT6 (BIND) [PMID 15899964]; TRRAP (BIND) [PMID 15899964]; TSEN34 (BIND) [PMID 15899964]; TSGA10 (BIND) [PMID 15899964]; TSPAN32 (BIND) [PMID 15565158, 15808510, 15829968, 15899964]; TSPO (BIND) [PMID 15899964, 16009131]; TTF1 (BIND) [PMID 15899964]; TTK (BioGRID) [PMID 9311822]; TTYH1 (BIND) [PMID 15899964]; TUFT1 (BIND) [PMID 15899964]; U2AF2 (DIP/BioGRID) [PMID 20562857, 21536736, 35831314]; UBAP2L (HPRD) [PMID 16055720]; UBE2I (BIND) [PMID 15899964].
POLR2A interacts with UBE2L3 (BioGRID) [PMID 17996703]; UBE3B (BioGRID) [PMID 26344197]; UBN1 (BioGRID) [PMID 22195966, 23602572]; ULBP3 (BIND) [PMID 15899964]; UNK (BioGRID) [PMID 25737280]; UPF1 (HPRD) [PMID 6200476]; UQCC1 (BIND) [PMID 15899964]; URB1 (BIND) [PMID 15899964, 16009131]; URB1-AS1 (BIND) [PMID 15899964, 16009131]; URI1 (IntAct/BioGRID/HPRD) [PMID 15923622, 16055720, 24981860, 27780869, 28561026, 33961781]; USE1 (IntAct) [PMID 19369418]; USPL1 (BioGRID) [PMID 24413172]; UVRAG (BIND) [PMID 15565158, 15808510, 15829968, 15899964]; UVSSA (BioGRID) [PMID 32355176, 34108663]; UXT (IntAct/BioGRID) [PMID 24981860, 28514442, 33961781, 35271311]; VCP (BioGRID) [PMID 28036256, 29180510]; VDR (BioGRID) [PMID 10753860, 15890193, 15919092]; VGF (BIND) [PMID 15899964]; VHL (BIND/BioGRID) [PMID 12604794, 15546612, 18285459, 28775317, 30349055]; VIRMA (BioGRID) [PMID 29507755]; VPS72 (BIND) [PMID 15899964]; WAC (BioGRID) [PMID 21329877]; WARS2 (HPRD) [PMID 9632813]; WBP2 (HPRD) [PMID 16055720]; WDHD1 (BioGRID) [PMID 22863883].
POLR2A interacts with WDR19 (BIND) [PMID 15494311]; WDR76 (BioGRID) [PMID 31353912]; WDR77 (DIP) [PMID 18562274]; WDR82 (BioGRID) [PMID 20516061, 35325203, 37689310]; WEE1 (BIND) [PMID 15565158, 15808510, 15829968, 15899964]; WRNIP1 (BIND) [PMID 15899964]; WWOX (IntAct/BioGRID) [PMID 16055720, 24550385]; WWP1 (BioGRID) [PMID 33961781]; WWP2 (BIND/IntAct/BioGRID) [PMID 15899964, 28514442, 31048545, 33961781]; XAB2 (BIND/IntAct/BioGRID/HPRD) [PMID 10944529, 15899964, 16916636]; XBP1 (BIND) [PMID 15899964, 16009131]; XIAP (BIND) [PMID 15899964]; XPA (BIND/BioGRID) [PMID 15899964, 16916636]; XPO1 (BioGRID) [PMID 26673895]; XPR1 (BIND) [PMID 15899964]; XRCC5 (BioGRID/HPRD) [PMID 12391174, 15640154]; XRCC6 (BIND/HPRD) [PMID 15640154, 15899964, 16009131]; XRN2 (IntAct/DIP/BioGRID) [PMID 24778252, 26700805]; YAP1 (BioGRID) [PMID 9305852, 27684187, 30472188]; YBX1 (HPRD) [PMID 16055720]; YWHAH (BIND) [PMID 15899964, 16009131]; ZC3H13 (BioGRID) [PMID 20133760]; ZC3H4 (BioGRID) [PMID 35325203]; ZDHHC5 (IntAct) [PMID 31402609]; ZFAT (BIND) [PMID 15808510, 15899964].
POLR2A interacts with ZIC3 (BIND) [PMID 15899964]; ZNF121 (IntAct) [PMID 17314511]; ZNF131 (BioGRID) [PMID 26841866]; ZNF267 (BIND) [PMID 15899964]; ZNF302 (BIND) [PMID 15899964]; ZNF326 (IntAct/BioGRID) [PMID 22446626]; ZNF366 (BIND) [PMID 15899964]; ZNF610 (BIND) [PMID 15899964]; ZNF613 (BIND) [PMID 15899964]; ZNF687 (BIND) [PMID 15899964]; ZNF74 (BioGRID/HPRD) [PMID 9346935]; ZNF880 (BIND) [PMID 15899964]; ZNHIT2 (BioGRID) [PMID 28561026]; ZPR1 (BIND) [PMID 15565158, 15808510, 15829968, 15899964]; ZRANB1 (BioGRID) [PMID 35944360].
POLR2A is affected by magnesium(2+) (IntAct) [PMID 9852112, 14681455, 16769904, 30190596]; zinc(2+) (IntAct) [PMID 9852112, 14681455, 16769904, 30190596].
POLR2A is in a complex with ACTB (CORUM) [PMID 15502823]; BARD1 (CORUM) [PMID 15886201]; BRCA1 (CORUM) [PMID 9159119, 10725406, 15886201]; CAMK2D (CORUM) [PMID 15607978]; CCNC (CORUM) [PMID 9710619]; CCNT1 (CORUM) [PMID 10983978, 15546612]; CDK7 (CORUM) [PMID 15546612]; CDK8 (CORUM) [PMID 9710619, 15546612]; CDK9 (CORUM) [PMID 10393184, 10983978, 15546612]; COPS2 (CORUM) [PMID 12732143]; COPS3 (CORUM) [PMID 12732143]; COPS4 (CORUM) [PMID 12732143]; COPS5 (CORUM) [PMID 12732143]; COPS6 (CORUM) [PMID 12732143]; COPS7A (CORUM) [PMID 12732143]; COPS8 (CORUM) [PMID 12732143]; CPSF2 (CORUM) [PMID 10983978]; CPSF6 (CORUM) [PMID 16055720]; CREBBP (CORUM) [PMID 9710619, 15546612, 15607978]; CTDP1 (CORUM) [PMID 15282305]; CUL4A (CORUM) [PMID 12732143]; DDB1 (CORUM) [PMID 12732143]; DDX20 (CORUM) [PMID 11149922]; DHX9 (CORUM) [PMID 11149922]; DRAP1 (CORUM) [PMID 9710619].
POLR2A is in a complex with EP300 (CORUM) [PMID 15546612]; ERCC2 (CORUM) [PMID 9159119, 9305922]; ERCC3 (CORUM) [PMID 9159119, 9305922, 9710619]; ERCC8 (CORUM) [PMID 12732143]; EWSR1 (CORUM) [PMID 16055720]; GEMIN2 (CORUM) [PMID 11149922]; GEMIN4 (CORUM) [PMID 11149922]; GPS1 (CORUM) [PMID 12732143]; GTF2B (CORUM) [PMID 9159119, 9305922, 9710619, 11149922, 15282305]; GTF2E1 (CORUM) [PMID 9159119, 9305922, 9710619]; GTF2E2 (CORUM) [PMID 9159119, 9305922]; GTF2F1 (CORUM) [PMID 9159119, 9305922, 9710619, 15282305, 15711563]; GTF2F2 (CORUM) [PMID 9159119, 9305922, 15282305]; GTF2H1 (CORUM) [PMID 9159119, 9305922, 9710619]; GTF2H2 (CORUM) [PMID 9159119, 9305922]; GTF2H3 (CORUM) [PMID 9159119, 9305922, 9710619]; GTF2H4 (CORUM) [PMID 9159119, 9305922]; H3C1 (CORUM) [PMID 15607978]; H3C10 (CORUM) [PMID 15607978]; H3C11 (CORUM) [PMID 15607978]; H3C12 (CORUM) [PMID 15607978]; H3C2 (CORUM) [PMID 15607978]; H3C3 (CORUM) [PMID 15607978]; H3C4 (CORUM) [PMID 15607978]; H3C6 (CORUM) [PMID 15607978].
POLR2A is in a complex with H3C7 (CORUM) [PMID 15607978]; H3C8 (CORUM) [PMID 15607978]; H4C1 (CORUM) [PMID 15607978]; H4C11 (CORUM) [PMID 15607978]; H4C12 (CORUM) [PMID 15607978]; H4C13 (CORUM) [PMID 15607978]; H4C14 (CORUM) [PMID 15607978]; H4C15 (CORUM) [PMID 15607978]; H4C16 (CORUM) [PMID 15607978]; H4C2 (CORUM) [PMID 15607978]; H4C3 (CORUM) [PMID 15607978]; H4C4 (CORUM) [PMID 15607978]; H4C5 (CORUM) [PMID 15607978]; H4C6 (CORUM) [PMID 15607978]; H4C8 (CORUM) [PMID 15607978]; H4C9 (CORUM) [PMID 15607978]; HES1 (CORUM) [PMID 15607978]; HNRNPU (CORUM) [PMID 15711563]; HTATSF1 (CORUM) [PMID 10393184]; INPP5K (CORUM) [PMID 15546612]; INTS1 (CORUM) [PMID 16239144]; INTS10 (CORUM) [PMID 16239144]; INTS11 (CORUM) [PMID 16239144]; INTS12 (CORUM) [PMID 16239144]; INTS2 (CORUM) [PMID 16239144].
POLR2A is in a complex with INTS3 (CORUM) [PMID 16239144]; INTS4 (CORUM) [PMID 16239144]; INTS5 (CORUM) [PMID 16239144]; INTS6 (CORUM) [PMID 16239144]; INTS7 (CORUM) [PMID 16239144]; INTS8 (CORUM) [PMID 16239144]; INTS9 (CORUM) [PMID 16239144]; ITCH (CORUM) [PMID 16055720]; KAT2B (CORUM) [PMID 9710619, 15607978]; MAML1 (CORUM) [PMID 15546612]; MED1 (CORUM) [PMID 15546612]; MED21 (CORUM) [PMID 9159119, 9710619]; NCL (CORUM) [PMID 10393184, 10983978]; NONO (CORUM) [PMID 15607978]; NOTCH1 (CORUM) [PMID 15546612]; NUDT21 (CORUM) [PMID 16055720]; PARP1 (CORUM) [PMID 15607978]; PCSK4 (CORUM) [PMID 9710619]; POLR2B (IntAct/CORUM) [PMID 9159119, 9305922, 9852112, 10725406, 14681455, 15282305 and 3 more]; POLR2C (IntAct/CORUM) [PMID 9159119, 9305922, 9852112, 10725406, 14681455, 15282305 and 2 more]; POLR2D (IntAct/CORUM) [PMID 9159119, 9305922, 9852112, 10725406, 14681455, 15282305 and 2 more]; POLR2E (IntAct/CORUM) [PMID 9159119, 9305922, 9852112, 10725406, 14681455, 15282305 and 2 more]; POLR2F (IntAct/CORUM) [PMID 9159119, 9305922, 9852112, 10725406, 14681455, 15282305 and 2 more]; POLR2G (IntAct/CORUM) [PMID 9159119, 9305922, 9852112, 10725406, 14681455, 15282305 and 2 more]; POLR2H (IntAct/CORUM) [PMID 9159119, 9305922, 9852112, 10725406, 14681455, 15282305 and 2 more].
POLR2A is in a complex with POLR2I (IntAct/CORUM) [PMID 9159119, 9305922, 9852112, 10725406, 14681455, 15282305 and 2 more]; POLR2J (IntAct/CORUM) [PMID 9159119, 9305922, 9852112, 10725406, 14681455, 15282305 and 2 more]; POLR2K (IntAct/CORUM) [PMID 9159119, 9305922, 9852112, 10725406, 14681455, 15282305 and 2 more]; POLR2L (IntAct/CORUM) [PMID 9159119, 9305922, 9852112, 10725406, 14681455, 15282305 and 2 more]; POLR2M (IntAct) [PMID 14681455, 16769904, 30190596]; PPARGC1A (CORUM) [PMID 10983978]; RBPJ (CORUM) [PMID 15546612]; RBX1 (CORUM) [PMID 12732143]; RPAP1 (CORUM) [PMID 15282305]; SMARCA2 (CORUM) [PMID 9710619]; SMARCA4 (CORUM) [PMID 9710619]; SMARCB1 (CORUM) [PMID 9710619]; SMARCC1 (CORUM) [PMID 9710619]; SMARCC2 (CORUM) [PMID 9710619]; SMARCD1 (CORUM) [PMID 9710619]; SNRPB (CORUM) [PMID 11149922]; SNRPB2 (CORUM) [PMID 11149922]; SNRPN (CORUM) [PMID 11149922]; SRC (CORUM) [PMID 15607978]; SSU72 (CORUM) [PMID 20861839]; SUPT16H (CORUM) [PMID 15546612]; SUPT5H (CORUM) [PMID 10393184]; SUPT6H (CORUM) [PMID 15546612]; SYMPK (CORUM) [PMID 20861839]; TBP (CORUM) [PMID 9159119, 9305922, 9710619, 11149922, 15502823].
POLR2A is in a complex with UBAP2L (CORUM) [PMID 16055720].